Organism: Gallus gallus
Source: miEAA, miRTarBase mature

microRNAs (2):
gga-miR-128-3p, gga-miR-9-5p

microRNA set: FOXP1
